microRNA set: GO0005487 nucleocytoplasmic transporter activity
Species: Mus musculus
Database: miEAA, miRWalk GO mature

microRNAs (4):
mmu-miR-124-3p mmu-miR-324-3p mmu-miR-541-5p mmu-miR-9-5p
